Organism: Sus scrofa
Source: Gene Ontology annotations
Aspect: biological process
Evidence codes: IEA electronic annotation

Genes annotated directly (1):
- SNCA (synuclein alpha): involved in, IEA

GO term: positive regulation of hydrogen peroxide catabolic process
Any process that activates or increases the frequency, rate or extent of hydrogen peroxide catabolic process.
Identifier: GO:1903285
Synonyms: positive regulation of H2O2 catabolic process; positive regulation of hydrogen peroxide breakdown; positive regulation of hydrogen peroxide catabolism; positive regulation of hydrogen peroxide degradation; up regulation of H2O2 catabolic process; up regulation of hydrogen peroxide breakdown
Parent terms: is a positive regulation of catabolic process; is a regulation of hydrogen peroxide catabolic process; is a positive regulation of reactive oxygen species metabolic process
Regulates: positively regulates hydrogen peroxide catabolic process
